Compound motor action potential abnormality
Homo sapiens, Human Phenotype Ontology gene annotations

An abnormal finding in a compound motor action potential measurement in EMG. Nerve conduction studies involve the application of a depolarising square wave electrical pulses to the skin over a peripheral nerve producing: (1) a propagated nerve action potential (NAP) recorded at a distant point over the same nerve: and (2) a compound muscle action potential (CMAP) arising from the activation of muscle fibers in a target muscle supplied by the nerve. In both cases these may be recorded with surface or needle electrodes. The CMAP is a summated voltage response from the individual muscle fiber action potentials. The shortest latency of the CMAP is the time from stimulus artifact to onset of the response and is a biphasic response with an initial upward deflection followed by a smaller downward deflection. The CMAP amplitude is measured from baseline to negative peak (the neurophysiological convention is that negative voltage is demonstrated by an upward deflection) and measured in millivolts (mV).

Identifier: HP:0033580
Parent terms: is a Abnormal motor nerve conduction velocity

Genes with this phenotype in their diseases (2):
- DST (dystonin): lethal congenital contracture syndrome 12 (OMIM:621511, 1/1)
- FDXR (ferredoxin reductase): multiple mitochondrial dysfunctions syndrome 9B (OMIM:620887, 1/1)

Genes in whose patients this phenotype was looked for and not seen (1):
- GTPBP2 (GTP binding protein 2): Jaberi-Elahi syndrome (OMIM:617988, 0/2)
